abnormal eating behavior
Homo sapiens, Harmonizome dataset HPO Gene-Disease Associations

Abnormal eating habit with excessive or insufficient consumption of food or any other abnormal pattern of food consumption. (Human Phenotype Ontology, HP_0100738)

Link: http://compbio.charite.de/hpoweb/showterm?id=HP:0100738
Set type: phenotype
Association: gene-phenotype associations by mapping disease genes to disease phenotypes
Measurement: association by data aggregation

Genes (22):
- AGPAT2 (1-acylglycerol-3-phosphate O-acyltransferase 2)
- BDNF (brain derived neurotrophic factor)
- BSCL2 (BSCL2 lipid droplet biogenesis associated, seipin)
- GABRD (gamma-aminobutyric acid type A receptor subunit delta)
- GRN (granulin precursor)
- KCNAB2 (potassium voltage-gated channel subfamily A regulatory beta subunit 2)
- KCNJ10 (potassium inwardly rectifying channel subfamily J member 10)
- LEP (leptin)
- LEPR (leptin receptor)
- MAGEL2 (MAGE family member L2)
- MAPT (microtubule associated protein tau)
- MBD5 (methyl-CpG binding domain protein 5)
- NDN (necdin, MAGE family member)
- NTRK2 (neurotrophic receptor tyrosine kinase 2)
- PRDM16 (PR/SET domain 16)
- PREPL (prolyl endopeptidase like)
- PSEN1 (presenilin 1)
- SIM1 (SIM bHLH transcription factor 1)
- SKI (SKI proto-oncogene)
- SLC3A1 (solute carrier family 3 member 1)
- SLC5A2 (solute carrier family 5 member 2)
- SNRPN (small nuclear ribonucleoprotein polypeptide N)
